enamel mineralization
Homo sapiens, miEAA, miRPathDB GO Biological process mature

microRNAs (2):
- hsa-miR-9-3p
- hsa-miR-1180-3p
